Gene list: MP_THICK_HEART_VALVE_CUSPS
Species: Mus musculus
Database: MSigDB 2026.2.Mm, Mammalian Phenotype Ontology
Description: an increase in the heart cusp wall thickness
Exact source: MP:0011648

Members (27):
- Ackr3 (atypical chemokine receptor 3)
- Actn2 (actinin alpha 2)
- Adam17 (a disintegrin and metallopeptidase domain 17)
- Adam19 (ADAM metallopeptidase domain 19)
- Adamts19 (ADAM metallopeptidase with thrombospondin type 1 motif 19)
- Cxcr4 (C-X-C motif chemokine receptor 4)
- Cybb (cytochrome b-245, beta polypeptide)
- Cyp26b1 (cytochrome P450, family 26, subfamily b, polypeptide 1)
- Dchs1 (dachsous cadherin related 1)
- Dock1 (dedicator of cytokinesis 1)
- Efna1 (ephrin A1)
- Efnb2 (ephrin B2)
- Egr2 (early growth response 2)
- Foxc1 (forkhead box C1)
- Foxm1 (forkhead box M1)
- Gata4 (GATA binding protein 4)
- Hey2 (hairy/enhancer-of-split related with YRPW motif 2)
- Idua (iduronidase, alpha-L)
- Klf3 (Kruppel-like transcription factor 3 (basic))
- Nkx2-5 (NK2 homeobox 5)
- Notch1 (notch 1)
- Ntf3 (neurotrophin 3)
- Rbpj (recombination signal binding protein for immunoglobulin kappa J region)
- Sos1 (SOS Ras/Rac guanine nucleotide exchange factor 1)
- Tgfb2 (transforming growth factor, beta 2)
- Tnf (tumor necrosis factor)
- Vgll4 (vestigial like family member 4)
